WDTC1 (Homo sapiens): relations recorded in curated interaction databases

WDTC1 interacts with ACACA (BioGRID) [PMID 37689310]; ACACB (BioGRID) [PMID 37689310]; AIP (BioGRID) [PMID 37689310]; ALDH3B1 (BioGRID) [PMID 33961781]; ANKMY2 (BioGRID) [PMID 37689310]; APBA3 (BioGRID) [PMID 33961781]; ARHGAP44 (IntAct/BioGRID) [PMID 28514442, 33961781]; ATG16L1 (BioGRID) [PMID 37689310]; BAP1 (BioGRID) [PMID 35446349]; BCKDK (IntAct/BioGRID) [PMID 26186194, 28514442, 33961781]; BOD1 (BioGRID) [PMID 33961781]; BRD1 (BioGRID) [PMID 31753913]; CACYBP (BioGRID) [PMID 37689310]; CCDC88A (BioGRID) [PMID 37689310]; CCNF (BioGRID) [PMID 36114006]; CCT2 (IntAct/BioGRID) [PMID 28514442, 33961781, 37689310]; CCT3 (IntAct/BioGRID) [PMID 28514442, 33961781]; CCT4 (IntAct/BioGRID) [PMID 28514442, 33961781]; CCT5 (IntAct/BioGRID) [PMID 28514442, 37689310]; CCT6A (IntAct/BioGRID) [PMID 28514442, 33961781, 37689310]; CCT6B (IntAct/BioGRID) [PMID 28514442, 33961781]; CCT7 (IntAct/BioGRID) [PMID 28514442, 33961781]; CDC37 (BioGRID) [PMID 37689310]; CGGBP1 (BioGRID) [PMID 33961781]; CHMP4C (BioGRID) [PMID 31586073].
WDTC1 interacts with CHST5 (BioGRID) [PMID 33961781]; COPS2 (BioGRID) [PMID 33961781]; COPS3 (BioGRID) [PMID 33961781]; COPS5 (BioGRID) [PMID 37689310]; COPS6 (IntAct) [PMID 21145461]; COPS7A (BioGRID) [PMID 37689310]; COPS7B (BioGRID) [PMID 37689310]; COPS8 (BioGRID) [PMID 33961781]; COQ4 (BioGRID) [PMID 33961781]; CUL3 (BioGRID) [PMID 25011449]; CUL4A (IntAct/BioGRID) [PMID 16949367, 16964240, 21145461, 27113764, 28514442, 30945288 and 4 more]; CUL4B (IntAct/BioGRID) [PMID 27113764, 28514442, 31973889, 33961781]; DCAF6 (BioGRID) [PMID 36688959]; DDA1 (IntAct/BioGRID) [PMID 19295130, 20562859, 33961781]; DDB1 (IntAct/DIP/BioGRID) [PMID 16949367, 16964240, 19966799, 27113764, 28514442, 33961781 and 2 more]; DECR2 (BioGRID) [PMID 33961781]; DNAJC7 (BioGRID) [PMID 37689310]; DSP (BioGRID) [PMID 37689310]; EED (BioGRID) [PMID 37689310]; ETNK1 (IntAct/BioGRID) [PMID 28514442, 33961781]; FBXW11 (BioGRID) [PMID 25515538]; FBXW5 (BioGRID) [PMID 33961781]; FKBP4 (BioGRID) [PMID 37689310]; FLNA (BioGRID) [PMID 37689310]; FSCN1 (BioGRID) [PMID 37689310].
WDTC1 interacts with FUT8 (BioGRID) [PMID 33961781]; GALNS (BioGRID) [PMID 33961781]; GLMN (BioGRID) [PMID 37689310]; GPS1 (BioGRID) [PMID 33961781]; H1-2 (BioGRID) [PMID 37689310]; H2AC20 (BioGRID) [PMID 27113764]; H2BC21 (BioGRID) [PMID 27113764]; H3-4 (BioGRID) [PMID 27113764]; HSP90AB1 (BioGRID) [PMID 37689310]; HSP90AB4P (BioGRID) [PMID 37689310]; HSPA1A (BioGRID) [PMID 37689310]; HSPA1B (BioGRID) [PMID 37689310]; HSPA7 (BioGRID) [PMID 37689310]; IKZF1 (BioGRID) [PMID 33961781]; IL5RA (BioGRID) [PMID 33961781]; KBTBD4 (BioGRID) [PMID 35379950]; KEAP1 (BioGRID) [PMID 37689310]; KIFBP (BioGRID) [PMID 37689310]; KNL1 (BioGRID) [PMID 37689310]; KPRP (BioGRID) [PMID 37689310]; LGALS1 (BioGRID) [PMID 37689310]; LPIN1 (BioGRID) [PMID 37689310]; MAD2L2 (BioGRID) [PMID 37689310]; MCCC2 (BioGRID) [PMID 37689310]; MED23 (IntAct) [PMID 12421765].
WDTC1 interacts with MED4 (BioGRID) [PMID 12421765]; MIPEP (IntAct/BioGRID) [PMID 28514442, 33961781]; MRPS11 (IntAct/BioGRID) [PMID 26186194, 28514442, 33961781]; MSRB3 (BioGRID) [PMID 37689310]; MTR (BioGRID) [PMID 37689310]; NAA30 (BioGRID) [PMID 33961781]; NANS (BioGRID) [PMID 37689310]; NPM1 (BioGRID) [PMID 37689310]; NT5C2 (BioGRID) [PMID 37689310]; NUDC (IntAct/BioGRID) [PMID 25036637, 37689310]; NUDCD2 (BioGRID) [PMID 37689310]; NUDCD3 (BioGRID) [PMID 37689310]; PC (BioGRID) [PMID 37689310]; PCCA (BioGRID) [PMID 37689310]; PCCB (BioGRID) [PMID 37689310]; PDCL (IntAct/BioGRID) [PMID 28514442, 33961781]; PDIA3 (BioGRID) [PMID 37689310]; PFAS (BioGRID) [PMID 37689310]; PFDN2 (BioGRID) [PMID 37689310]; PFDN4 (BioGRID) [PMID 37689310]; PFDN5 (BioGRID) [PMID 37689310]; PFDN6 (BioGRID) [PMID 37689310]; PHGDH (BioGRID) [PMID 33961781]; PIH1D1 (BioGRID) [PMID 37689310]; PLA2G12A (BioGRID) [PMID 33961781].
WDTC1 interacts with PNOC (BioGRID) [PMID 33961781]; PPL (BioGRID) [PMID 37689310]; PPP1R21 (IntAct/BioGRID) [PMID 28514442, 33961781]; PPP4R1 (BioGRID) [PMID 37689310]; PPP5C (BioGRID) [PMID 37689310]; PRELP (BioGRID) [PMID 33961781]; PRKN (BioGRID) [PMID 35256949]; PXYLP1 (BioGRID) [PMID 33961781]; RACK1 (BioGRID) [PMID 37689310]; RARA (BioGRID) [PMID 37689310]; RBM11 (BioGRID) [PMID 37689310]; RBX1 (BioGRID) [PMID 27113764]; RPL5 (BioGRID) [PMID 37689310]; RUVBL2 (BioGRID) [PMID 37689310]; S100A9 (BioGRID) [PMID 37689310]; SCEL (BioGRID) [PMID 37689310]; SEPTIN3 (IntAct/BioGRID) [PMID 28514442, 33961781]; SERPINB11 (BioGRID) [PMID 33961781]; SLC25A22 (IntAct/BioGRID) [PMID 26186194, 28514442, 33961781]; SOCS2 (BioGRID) [PMID 28883622]; SOCS6 (BioGRID) [PMID 28883622, 33961781]; SRRM2 (BioGRID) [PMID 37689310]; SRSF7 (BioGRID) [PMID 37689310]; STXBP4 (IntAct/BioGRID) [PMID 28514442, 33961781]; TADA2A (BioGRID) [PMID 20508642].
WDTC1 interacts with TCP1 (IntAct/BioGRID) [PMID 28514442, 33961781, 37689310]; TENT5A (BioGRID) [PMID 33961781]; TRMT10B (BioGRID) [PMID 33961781]; TRMU (BioGRID) [PMID 33961781]; TTC4 (BioGRID) [PMID 37689310]; TXNDC12 (BioGRID) [PMID 37689310]; TXNL1 (BioGRID) [PMID 37689310]; UCK2 (BioGRID) [PMID 33961781]; UNC45A (BioGRID) [PMID 37689310]; USP3 (IntAct/BioGRID) [PMID 19615732, 33961781]; USP54 (BioGRID) [PMID 37689310]; VBP1 (BioGRID) [PMID 37689310]; VCL (BIND) [PMID 15163412]; VHL (IntAct) [PMID 32814053]; VPS13C (BioGRID) [PMID 37689310]; WDR5 (BioGRID) [PMID 37689310]; WHRN (IntAct/BioGRID) [PMID 27173435]; XPO1 (BioGRID) [PMID 26673895]; ZCCHC17 (BioGRID) [PMID 37689310]; ZNF185 (BioGRID) [PMID 37689310]; ZPLD1 (BioGRID) [PMID 33961781]; ZRANB1 (BioGRID) [PMID 33853758].
WDTC1 is in a complex with CUL4A (IntAct) [PMID 14681455, 16949367, 19966799, 27113764]; CUL4B (IntAct) [PMID 14681455, 16949367, 27113764]; DDB1 (IntAct) [PMID 14681455, 16949367, 19966799, 27113764]; RBX1 (IntAct) [PMID 14681455, 16949367, 19966799, 27113764].